osteoblast cell line
Homo sapiens, Harmonizome dataset TISSUES Text-mining Tissue Protein Expression Evidence Scores

Set type: tissue
Association: protein-tissue associations from automated text-mining of biomedical literature
Measurement: association by text-mining

Genes (139):
BGLAP, ALPG, ALPL, ALPP, BMP2, TNFRSF11B, PTH, RUNX2, SP7, TNFSF11, SPP1, HYAL3, SOST, EIF5B, VDR, ITGAV, IBSP, HYAL4, DDR2, DDIT4, CAPG, CLEC2D, TGFB1, PLXDC1, IRX5,
DDR1, NPFFR2, ZNF384, QRFPR, PDE7B, ANKH, MATN2, VCL, SPARC, LDLRAD4, PHEX, SLC40A1, TNF, OSR2, ESR1, PHLDA2, RBM3, IRX1, HARS1, IL6, MRC2, IGF1, CHAD, PDE1C, ESR2,
PSMA7, ERAS, DSTN, CCN1, BRMS1, HAS2, BRMS1L, DLX5, DEFB103A, PDE7A, TMBIM6, HOXD11, HAS1, HMMR, SULT1A3, MAP9, TERT, DEFB103B, HYAL1, MUL1, SQLE, TSC22D3, BMP6, BAX, HOPX,
PDE1A, MSX2, ATF4, NLRP12, ACP3, HYAL2, CASP3, LRP5, OGN, ITGA1, MEPE, PTHLH, TGFB2, ADCY2, SEPTIN4, HYOU1, MATN1, ALDOA, BOC, IGFBP5, FGF2, DKK1, ADORA3, COL1A1, PDE3A,
PLS1, PDE4B, DUSP6, CCR1, PDE4A, TP53, SOX4, GALR1, BMP4, HAS3, SLC6A6, SEBOX, SPAM1, EMD, NOS3, HAMP, ACVR1B, SULT1A4, CTSC, AKT1, UBE3A, EZH2, TCF7, DIO2, DEFB4A,
SMAD2, NOG, SFRP1, GPX3, CCL5, TWIST1, GPER1, CCL13, SELENOS, LEPR, LYVE1, CXCL10, VCAN, PXN
